acute chest syndrome
Homo sapiens, Alliance of Genome Resources disease annotations

A lung disease that involves a vasoocclusive crisis of the pulmonary vasculature seen in patients with sickle cell anemia. The crisis is initiated by a lung infection, and the resulting inflammation and loss of oxygen tension leads to sickling of red cells and further vasoocclusion. The disease has symptom fever, has symptom pleuritic chest pain, has symptom tachypnea, has symptom cough, has symptom hypoxemia, has symptom marked leukocytosis, and has symptom diffuse infiltrates on chest radiograph.

Identifier: DOID:1584
Synonyms: acute chest syndrome in sickle cell disease; Acute Chest Syndromes
Parent terms: is a sickle cell anemia; is a syndrome; is a lung disease; is a Respiration Disorders
Evidence codes: IAGP association of genotype and phenotype

Associated genes (7):
- CTTN (cortactin): implicated, IAGP PMID:35181549
- GSTM1 (glutathione S-transferase mu 1): implicated, IAGP PMID:23590899
- GSTT1 (glutathione S-transferase theta 1): implicated, IAGP PMID:23590899
- HBB (hemoglobin subunit beta): implicated, IAGP PMID:23952145
- HMOX1 (heme oxygenase 1): implicated, IAGP PMID:22966170
- NOS3 (nitric oxide synthase 3): implicated, IAGP PMID:25263931; IAGP PMID:14687036
- VEGFA (vascular endothelial growth factor A): implicated, IAGP PMID:25130874; IAGP PMID:22925497
